Organism: Homo sapiens
Source: Harmonizome dataset DepMap CRISPR Gene Dependency
Set type: cell line
Association: gene-cell line associations by sensitivity of cell line to gene knockdown
Measurement: relative cell proliferation

Genes (321):
QSER1, ELF5, CAT, TCP11L1, PRRG4, CD59, CCDC73, EHF, ABTB2, SLC1A2, PDHX, DEPDC7, FBXO3, MMADHC, SLCO4A1, CLDN16, PRKAA1, ELOVL7, FGF11, CD44, SMPD1, CCDC186, YIPF6, HOXD3, CCL28,
IL1R1, C11orf91, RRAGB, SNX17, PRKX, SPINT2, CYP21A2, OCLN, ZNF333, KRTAP19-4, SLC25A46, SLC8A3, ABCC1, G2E3, KRTAP13-2, CRY2, ITGA3, CEP250, PIGT, RNF213, UFSP2, MYH7, VPS26C, CXCR5, NCALD,
SLC2A8, ADGRE3, CAPRIN1, F2, AMOTL1, PODXL2, GPR37L1, ICMT, AP3D1, KRTAP13-3, RFPL3, STRADA, ALG3, AP3B1, NRG4, ALG6, SSBP2, EHBP1L1, IL10RB, TGIF1, MPDU1, GPATCH8, SLF1, TP63, USF2,
ALG5, IFNA7, ATM, TACR2, TRMT2A, CCM2L, EOLA1, DYSF, REG3G, SFT2D2, MADD, PAMR1, SBK2, CEBPD, SLC22A17, WASHC2C, ATF5, TBC1D4, TNXB, TM7SF3, FAM3A, TRIM54, ANKRD16, TRAM1, ANXA8,
PTPRF, INPP5K, RSU1, TMEM165, TOM1, KRT72, ALG9, ILRUN, ATP6V0E1, CERT1, AKAP6, ODR4, KDM4A, DAND5, COL8A1, DOLPP1, CCDC159, EMILIN2, PDILT, ALG10, UBL7, PCSK1, WDR4, EIPR1, PCDHA2,
UCMA, RAD50, NFKBIL1, FEM1A, BNC1, CKAP2L, USF1, TRIO, ZNF638, ITGB1, AVP, ZNF674, FBXW9, ALG8, USP32, FAM89B, NBN, ATXN2L, CBLN3, CALHM4, IL1B, MED16, DOP1A, DLG1, ALG12,
SETD1B, GAL3ST3, CCDC51, FOXN4, SAFB, DOT1L, FEZ2, HSD3B2, NCOR1, SIT1, N4BP3, AHNAK2, ANKS1A, OR10G3, PIGC, MED23, CD151, TCF7, REM2, OR7C2, NPNT, POTEE, PMEL, LILRB2, DAG1,
STARD13, FAABTP, ZNF506, SPTBN2, MAP3K3, INHBC, STK11, RGL1, CA9, HCST, RNFT1, DPM2, MAN1B1, UGP2, FAM120A, NUTM2F, OR4D11, ADISSP, RNF103, TECR, WDR6, PLCB3, PRNP, TMEM161A, TMEM38A,
EXOC4, DPM3, SFI1, NLRC5, IL17REL, MCTP1, KDM6B, MAGEB2, SGPL1, NAXD, EXOC3L1, CAMK1G, TMPRSS11E, RFPL1, TM6SF1, RAD51B, TNIP2, UGGT1, ADGRG7, PIGL, PGM3, HMG20B, PMM2, ERLEC1, SLC20A1,
TUBA3E, USP17L13, DSCC1, USP17L10, MICALL1, FURIN, JPH4, ASB14, FASN, SP6, RMI2, NPDC1, MANSC1, OR7D4, GIMAP5, SLC22A3, APPL2, THBS1, GPAT2, GOLGA8M, LCMT1, ATG5, ZAR1, ITPKA, CDH4,
SPATC1, SLC35A3, PUS3, CREBBP, ILKAP, TFAP4, EFNB3, FBXO10, MARCHF2, DNAJB13, TCP10L, CMTM2, DCPS, SLC7A1, SLC17A5, UGT2A3, DTWD2, KLF7, POTEH, ZSWIM8, MARK2, TLR5, EGFR, CCNC, OR7G3,
STUM, IGSF9, MAP4K2, OLFM2, SPATA31A7, MAGT1, BLVRA, KCNN2, KRTAP4-9, ANK2, TRIR, ACSL3, SEC24C, COL1A1, CMIP, SLC10A4, PXDC1, FXYD5, ZBTB2, GDI2, HMGN1, NEBL, GNPNAT1, RECQL5, SLC29A2,
CNOT10, NAA40, SLC35A2, EGLN3, CARMIL3, RTN2, MEN1, ITGA10, CDC42SE1, TFCP2L1, LCE2D, EFNA1, RBPMS2, VPS39, DPH6, ANKRD49, TIMM17B, SMARCD3, MAP1LC3A, ASPHD1, ZNF648

Gene list: YD15
cell line derived from salivary_gland (Cancer Cell Line Encyclopedia)
Link: https://depmap.org/portal/cell_line/ACH-000836
